Mesoderm cell, Embryo
Homo sapiens, CellMarker 2.0

Cell Ontology: CL:0000222
Papers: Transcriptional Heterogeneity in Naive and Primed Human Pluripotent Stem Cells at Single-Cell Resolution. Cell reports 2019 (PMID 30673604) | High-resolution transcriptional and morphogenetic profiling of cells from micropatterned human ESC gastruloid cultures. eLife 2020 (PMID 33206048) | The cis-regulatory effects of modern human-specific variants. eLife 2021 (PMID 33885362) | Single-cell and spatially resolved analysis uncovers cell heterogeneity of breast cancer. Journal of hematology & oncology 2022 (PMID 35241110)
Tissue: Embryo
Condition: normal

Marker genes (5):
- PAX2 (paired box 2): review (PMID 35241110)
- GSC (goosecoid homeobox): experiment (PMID 33885362)
- SNAI1 (snail family transcriptional repressor 1): experiment (PMID 30673604)
- BRACHYURY: experiment (PMID 33206048, 33885362)
- OSR1 (odd-skipped related transcription factor 1): review (PMID 35241110)
